microRNA set: NPTXR
Species: Homo sapiens
Database: miEAA, NPInter mature

microRNAs (11):
- hsa-miR-425-3p
- hsa-miR-181a-3p
- hsa-miR-181b-5p
- hsa-miR-543
- hsa-miR-4262
- hsa-miR-181d-5p
- hsa-miR-181c-3p
- hsa-miR-5688
- hsa-miR-495-3p
- hsa-miR-377-3p
- hsa-miR-548m
